Gene set: De novo pyrimidine ribonucleotides biosythesis
Species: Homo sapiens
Database: Harmonizome dataset PANTHER Pathways
Link: http://www.pantherdb.org/pathway/pathDetail.do?clsAccession=P02740
Set type: pathway
Association: protein-pathway associations from curated pathways
Measurement: association by literature curation

Genes (8):
- CTPS1 (CTP synthase 1)
- CTPS2 (CTP synthase 2)
- NME1 (NME/NM23 nucleoside diphosphate kinase 1)
- DHODH (dihydroorotate dehydrogenase (quinone))
- NME3 (NME/NM23 nucleoside diphosphate kinase 3)
- CAD (carbamoyl-phosphate synthetase 2, aspartate transcarbamylase, and dihydroorotase)
- NME4 (NME/NM23 nucleoside diphosphate kinase 4)
- CPS1 (carbamoyl-phosphate synthase 1)
